ovarian dysgenesis 8
Homo sapiens, GenCC gene-disease validity submissions

Identifier: MONDO:0032590

Genes (1):
- ESR2 (estrogen receptor 2): limited (autosomal dominant, Ambry Genetics); limited (unknown, Labcorp Genetics (formerly Invitae)) PMID:282440 PMID:22737080; moderate (autosomal dominant, PanelApp Australia) PMID:9861029 PMID:29261182; limited (autosomal recessive, PanelApp Australia) PMID:29261182
